# recessive dystrophic epidermolysis bullosa

Organism: Homo sapiens
Source: Alliance of Genome Resources disease annotations
Evidence codes: IEA electronic annotation

An epidermolysis bullosa dystrophica characterized by recurrent blistering at the level of the sublamina densa beneath the cutaneous basement membrane; it has material basis in homozygous or compound heterozygous mutation in the gene encoding type VII collagen (COL7A1) on chromosome 3p21.

Associated genes (2):
- COL7A1 (collagen type VII alpha 1 chain): implicated via orthology, IEA based on Col7a1 (Mmu), Col7a1 (Rno)
- GRIP1 (glutamate receptor interacting protein 1): implicated via orthology, IEA based on Grip1 (Mmu)

Identifier: DOID:0060642
Synonyms: autosomal recessive dystrophic epidermolysis bullosa generalisata gravis; autosomal recessive dystrophic epidermolysis bullosa, Hallopeau-Siemens type; autosomal recessive epidermolysis bullosa dystrophica inversa; dystrophic epidermolysis bullosa, autosomal recessive; epidermolysis bullosa dystrophica, AR; epidermolysis bullosa dystrophica, autosomal recessive
Parent terms: is a autosomal recessive disease; is a epidermolysis bullosa dystrophica
